# gastric ulcer

Organism: Homo sapiens
Source: Harmonizome dataset TISSUES Text-mining Tissue Protein Expression Evidence Scores
Set type: tissue
Association: protein-tissue associations from automated text-mining of biomedical literature
Measurement: association by text-mining

A peptic ulcer of the gastric mucosa. (BRENDA Tissue and Enzyme Source Ontology, BTO_0002990)

Genes (110):
- ATP4A (ATPase H+/K+ transporting subunit alpha)
- ATP12A (ATPase H+/K+ transporting non-gastric alpha2 subunit)
- HRH2 (histamine receptor H2)
- GAST (gastrin)
- PTGS2 (prostaglandin-endoperoxide synthase 2)
- PTGS1 (prostaglandin-endoperoxide synthase 1)
- SOD2 (superoxide dismutase 2)
- FGF2 (fibroblast growth factor 2)
- MPO (myeloperoxidase)
- CAT (catalase)
- PCNA (proliferating cell nuclear antigen)
- SST (somatostatin)
- IL1B (interleukin 1 beta)
- KCMF1 (potassium channel modulatory factor 1)
- MUC5B (mucin 5B, oligomeric mucus/gel-forming)
- DNAH8 (dynein axonemal heavy chain 8)
- PTGER4 (prostaglandin E receptor 4)
- PTPRZ1 (protein tyrosine phosphatase receptor type Z1)
- NTS (neurotensin)
- HSPA4 (heat shock protein family A (Hsp70) member 4)
- PTPRB (protein tyrosine phosphatase receptor type B)
- PEX10 (peroxisomal biogenesis factor 10)
- MUC17 (mucin 17, cell surface associated)
- GPX5 (glutathione peroxidase 5)
- PGA4 (pepsinogen A4)
- PGA3 (pepsinogen A3)
- GPX4 (glutathione peroxidase 4)
- TNF (tumor necrosis factor)
- PTPRA (protein tyrosine phosphatase receptor type A)
- GPX1 (glutathione peroxidase 1)
- GHRL (ghrelin and obestatin prepropeptide)
- CALCA (calcitonin related polypeptide alpha)
- PTGDS (prostaglandin D2 synthase)
- ARAP2 (ArfGAP with RhoGAP domain, ankyrin repeat and PH domain 2)
- SRF (serum response factor)
- HDC (histidine decarboxylase)
- GIT1 (GIT ArfGAP 1)
- CYP2C19 (cytochrome P450 family 2 subfamily C member 19)
- TGM4 (transglutaminase 4)
- CCKBR (cholecystokinin B receptor)
- LGTN (ligatin)
- ESYT1 (extended synaptotagmin 1)
- GRP (gastrin releasing peptide)
- SRPX2 (sushi repeat containing protein X-linked 2)
- VEGFA (vascular endothelial growth factor A)
- PGC (progastricsin)
- COL18A1 (collagen type XVIII alpha 1 chain)
- TRH (thyrotropin releasing hormone)
- EDC3 (enhancer of mRNA decapping 3)
- RGMA (repulsive guidance molecule BMP co-receptor a)
- PPIB (peptidylprolyl isomerase B)
- MMP9 (matrix metallopeptidase 9)
- TFF1 (trefoil factor 1)
- GCOM1 (GCOM1, MYZAP-POLR2M combined locus)
- GJB1 (gap junction protein beta 1)
- REG4 (regenerating family member 4)
- NAA50 (N-alpha-acetyltransferase 50, NatE catalytic subunit)
- SAMD11 (sterile alpha motif domain containing 11)
- CCK (cholecystokinin)
- ALPG (alkaline phosphatase, germ cell)
- ALPL (alkaline phosphatase, biomineralization associated)
- ALPP (alkaline phosphatase, placental)
- TGFB1 (transforming growth factor beta 1)
- ALB (albumin)
- IAPP (islet amyloid polypeptide)
- SUMF1 (sulfatase modifying factor 1)
- OXR1 (oxidation resistance 1)
- MAGEE1 (MAGE family member E1)
- CCR4 (C-C motif chemokine receptor 4)
- POMP (proteasome maturation protein)
- NOS1 (nitric oxide synthase 1)
- NOS3 (nitric oxide synthase 3)
- CXCL8 (C-X-C motif chemokine ligand 8)
- SERPINH1 (serpin family H member 1)
- MMP1 (matrix metallopeptidase 1)
- PTGES (prostaglandin E synthase)
- SPINK1 (serine peptidase inhibitor Kazal type 1)
- SLC5A8 (solute carrier family 5 member 8)
- MUC1 (mucin 1, cell surface associated)
- DEFB104B (defensin beta 104B)
- INS (insulin)
- MMP2 (matrix metallopeptidase 2)
- RAET1E (retinoic acid early transcript 1E)
- CA5A (carbonic anhydrase 5A)
- TLR2 (toll like receptor 2)
- HSPA8 (heat shock protein family A (Hsp70) member 8)
- CTH (cystathionine gamma-lyase)
- PTGES3 (prostaglandin E synthase 3)
- ICAM1 (intercellular adhesion molecule 1)
- GSR (glutathione-disulfide reductase)
- EGFR (epidermal growth factor receptor)
- CD79A (CD79a molecule)
- TFF2 (trefoil factor 2)
- EEF2K (eukaryotic elongation factor 2 kinase)
- CD109 (CD109 molecule)
- CASP3 (caspase 3)
- FABP9 (fatty acid binding protein 9)
- RBBP9 (RB binding protein 9, serine hydrolase)
- PTGES2 (prostaglandin E synthase 2)
- FAU (FAU ubiquitin like and ribosomal protein S30 fusion)
- NPS (neuropeptide S)
- ALOX5 (arachidonate 5-lipoxygenase)
- CYP3A4 (cytochrome P450 family 3 subfamily A member 4)
- TRPV1 (transient receptor potential cation channel subfamily V member 1)
- PTOV1 (PTOV1 extended AT-hook containing adaptor protein)
- ANGPT1 (angiopoietin 1)
- CXCR4 (C-X-C motif chemokine receptor 4)
- MUC6 (mucin 6, oligomeric mucus/gel-forming (gene/pseudogene))
- PER2 (period circadian regulator 2)
- PSAT1 (phosphoserine aminotransferase 1)
